microRNA set: KIF1C
Species: Homo sapiens
Database: miEAA, miRTarBase mature

microRNAs (110):
- hsa-let-7b-5p
- hsa-miR-1193
- hsa-miR-122-5p
- hsa-miR-1236-3p
- hsa-miR-125a-3p
- hsa-miR-1260b
- hsa-miR-1271-3p
- hsa-miR-1273h-5p
- hsa-miR-1296-5p
- hsa-miR-149-3p
- hsa-miR-149-5p
- hsa-miR-1538
- hsa-miR-1976
- hsa-miR-202-5p
- hsa-miR-203a-3p
- hsa-miR-214-5p
- hsa-miR-2276-3p
- hsa-miR-2392
- hsa-miR-24-3p
- hsa-miR-26b-5p
- hsa-miR-2909
- hsa-miR-29b-2-5p
- hsa-miR-30b-3p
- hsa-miR-30c-1-3p
- hsa-miR-30c-2-3p
- hsa-miR-3122
- hsa-miR-323b-3p
- hsa-miR-337-3p
- hsa-miR-3663-5p
- hsa-miR-3675-3p
- hsa-miR-3689a-3p
- hsa-miR-3689b-3p
- hsa-miR-3689c
- hsa-miR-378a-5p
- hsa-miR-3913-5p
- hsa-miR-3927-5p
- hsa-miR-3934-5p
- hsa-miR-412-3p
- hsa-miR-4252
- hsa-miR-4284
- hsa-miR-4328
- hsa-miR-4455
- hsa-miR-4466
- hsa-miR-450a-1-3p
- hsa-miR-450b-3p
- hsa-miR-4512
- hsa-miR-4635
- hsa-miR-4640-5p
- hsa-miR-4676-5p
- hsa-miR-4694-3p
- hsa-miR-4726-5p
- hsa-miR-4728-5p
- hsa-miR-4733-5p
- hsa-miR-4745-3p
- hsa-miR-4746-3p
- hsa-miR-4775
- hsa-miR-4777-3p
- hsa-miR-484
- hsa-miR-500a-5p
- hsa-miR-5089-5p
- hsa-miR-516a-3p
- hsa-miR-516b-3p
- hsa-miR-520g-3p
- hsa-miR-520h
- hsa-miR-526b-5p
- hsa-miR-550a-3-5p
- hsa-miR-550a-5p
- hsa-miR-550b-2-5p
- hsa-miR-575
- hsa-miR-578
- hsa-miR-590-3p
- hsa-miR-6131
- hsa-miR-640
- hsa-miR-6513-5p
- hsa-miR-6514-3p
- hsa-miR-6515-3p
- hsa-miR-659-3p
- hsa-miR-665
- hsa-miR-6728-5p
- hsa-miR-6747-3p
- hsa-miR-675-5p
- hsa-miR-6754-3p
- hsa-miR-6779-5p
- hsa-miR-6780a-5p
- hsa-miR-6785-5p
- hsa-miR-6788-5p
- hsa-miR-6790-3p
- hsa-miR-6799-5p
- hsa-miR-6807-5p
- hsa-miR-6811-3p
- hsa-miR-6817-3p
- hsa-miR-6821-3p
- hsa-miR-6821-5p
- hsa-miR-6837-3p
- hsa-miR-6843-3p
- hsa-miR-6847-3p
- hsa-miR-6848-3p
- hsa-miR-6858-3p
- hsa-miR-6873-3p
- hsa-miR-6883-5p
- hsa-miR-6889-3p
- hsa-miR-6895-5p
- hsa-miR-7106-5p
- hsa-miR-7160-3p
- hsa-miR-7162-5p
- hsa-miR-764
- hsa-miR-769-3p
- hsa-miR-877-3p
- hsa-miR-887-5p
- hsa-miR-9-5p
